Relations of Homo sapiens DVL1 in curated interaction databases, through Pathway Commons

DVL1 interacts with AGPS (BioGRID) [PMID 34079125]; AHI1 (IntAct/BioGRID) [PMID 26638075]; ANKFY1 (BioGRID) [PMID 34079125]; ANXA7 (IntAct/BioGRID) [PMID 21900206]; APC (IntAct) [PMID 11425858, 20224554]; ARHGEF19 (IntAct) [PMID 18256687]; ARHGEF2 (BioGRID) [PMID 29089450]; ARRB1 (BioGRID/HPRD) [PMID 11742073]; ATG16L1 (BioGRID) [PMID 37689310]; ATN1 (BioGRID) [PMID 10332026]; AXIN1 (BioGRID/HPRD) [PMID 9482734, 10428961, 11113207, 11278246, 18632848, 33786993]; BAG3 (BioGRID) [PMID 32296183]; BRD7 (HPRD) [PMID 12941796]; BTRC (BioGRID) [PMID 25900982]; BUB1 (IntAct/BioGRID) [PMID 24412244]; CCDC88C (BioGRID/HPRD) [PMID 14750955, 26126266]; CCP110 (IntAct/BioGRID) [PMID 26638075]; CEP128 (IntAct/BioGRID) [PMID 26638075]; CEP135 (IntAct/BioGRID) [PMID 26638075]; CEP19 (IntAct/BioGRID) [PMID 26638075]; CEP44 (IntAct/BioGRID) [PMID 26638075]; CEP83 (IntAct/BioGRID) [PMID 26638075]; CETN2 (IntAct/BioGRID) [PMID 26638075]; CIAO1 (BioGRID) [PMID 37689310]; COP1 (BioGRID) [PMID 37689310].
DVL1 interacts with CSNK1D (BioGRID/HPRD) [PMID 11818547]; CSNK1E (IntAct/BioGRID/HPRD) [PMID 11425858, 11487578, 11818547, 14966280]; CSNK2A1 (IntAct/BioGRID/HPRD) [PMID 10806215, 25241761]; CTBP1 (BioGRID) [PMID 36688959]; CTNNA1 (BioGRID) [PMID 34079125]; CTNNB1 (IntAct/BioGRID/HPRD) [PMID 10806215, 25241761]; CXXC4 (HPRD) [PMID 11113207]; CYLD (BioGRID) [PMID 20227366]; DAAM1 (IntAct/HPRD) [PMID 11779461, 22705156]; DAB2 (BioGRID) [PMID 12805222]; DCAF4 (BioGRID) [PMID 30945288, 37689310]; DCTN1 (IntAct/BioGRID) [PMID 26638075]; DET1 (BioGRID) [PMID 37689310]; DVL2 (IntAct/BioGRID) [PMID 20224554, 24643799, 26186194, 28514442, 31340145, 33961781 and 1 more]; DVL3 (IntAct/BioGRID/HPRD) [PMID 10330181, 32296183]; DYNLT1 (HPRD) [PMID 10644691]; EPB41L4A (BioGRID) [PMID 34079125]; EPS8 (BioGRID/HPRD) [PMID 10581192]; FBXW7 (IntAct/BioGRID) [PMID 24412244]; FHIP2A (IntAct) [PMID 34882091]; FLNC (BioGRID) [PMID 26186194]; FRAT1 (BioGRID/HPRD) [PMID 10428961]; FZD7 (BioGRID) [PMID 26126266]; GJA1 (BioGRID) [PMID 34079125]; GNAI3 (BioGRID) [PMID 26126266].
DVL1 interacts with GNB2 (BioGRID) [PMID 37689310]; GPHN (BioGRID) [PMID 33961781]; HDAC1 (BioGRID) [PMID 34709266]; HDHD2 (HPRD) [PMID 16169070]; HECW1 (BioGRID/HPRD) [PMID 14684739]; HNRNPH1 (BioGRID) [PMID 26760575]; HUWE1 (BioGRID) [PMID 24643799]; IFITM1 (BioGRID) [PMID 34709727]; ITCH (BioGRID) [PMID 22826439]; KDM1A (BioGRID) [PMID 34709266]; KIAA0753 (IntAct/BioGRID) [PMID 26638075]; KLHL12 (BioGRID) [PMID 32296183, 32574548]; KRT8 (BioGRID) [PMID 34079125]; LATS1 (BioGRID) [PMID 34079125]; LRRK2 (IntAct/BioGRID) [PMID 19625296]; LTN1 (BioGRID) [PMID 29540532]; MAP2K3 (BioGRID) [PMID 27684187]; MAPRE3 (BioGRID) [PMID 34079125]; MAPT (BioGRID) [PMID 36634849]; MLH3 (IntAct/BioGRID) [PMID 24412244]; MLXIPL (BioGRID) [PMID 34461288]; MSH2 (IntAct/BioGRID) [PMID 24412244]; NCK2 (BioGRID) [PMID 25416956]; NEDD4 (BioGRID) [PMID 22467858]; NKD1 (BioGRID) [PMID 36445120].
DVL1 interacts with NKD2 (IntAct/BioGRID) [PMID 20177058]; NUMA1 (BioGRID) [PMID 24469800]; NUP43 (BioGRID) [PMID 37689310]; NXN (BioGRID) [PMID 33961781]; OCLN (BioGRID) [PMID 34079125]; PARD3 (BioGRID) [PMID 34079125]; PHF21A (BioGRID) [PMID 34709266]; PHLPP1 (BioGRID) [PMID 33397691]; PKHD1 (BioGRID) [PMID 34079125]; PLGRKT (IntAct) [PMID 29568061]; PLK1 (IntAct/BioGRID) [PMID 32707033]; PPM1A (HPRD) [PMID 10644691]; PSMA3 (IntAct/BioGRID) [PMID 21988832]; PTK2 (IntAct) [PMID 20224554]; PTRH2 (BioGRID) [PMID 29568061]; PXN (BioGRID) [PMID 34079125]; RAC1 (HPRD) [PMID 12533515]; RASSF10 (IntAct/BioGRID) [PMID 24366813]; RASSF9 (IntAct/BioGRID) [PMID 24366813]; RB1 (IntAct/BioGRID) [PMID 24412244]; RCOR1 (BioGRID) [PMID 34709266]; RICTOR (BioGRID) [PMID 35973513]; RMDN3 (BioGRID) [PMID 32877691]; RNF43 (BioGRID) [PMID 32965059, 34702444]; ROR2 (IntAct/BioGRID) [PMID 35384245].
DVL1 interacts with RPS6KA2 (BioGRID) [PMID 31678930]; SCYL2 (IntAct) [PMID 19643732]; SDC4 (BioGRID) [PMID 20639201]; SEPTIN10 (BioGRID) [PMID 34079125]; SIPA1 (BioGRID) [PMID 21988832]; SIRT1 (IntAct/DIP/BioGRID) [PMID 20439735]; SMAD1 (BioGRID) [PMID 12650946, 16621789]; SMAD2 (BioGRID/HPRD) [PMID 12650946, 15888125]; SMAD3 (BioGRID/HPRD) [PMID 12650946, 15888125]; SMAD4 (BioGRID/HPRD) [PMID 12650946]; SMAD7 (BioGRID/HPRD) [PMID 12650946]; SMYD1 (BioGRID) [PMID 32296183]; SNCA (BioGRID) [PMID 36634849]; SNRNP40 (BioGRID) [PMID 37689310]; SSX2IP (IntAct/BioGRID) [PMID 26638075]; STAU1 (BioGRID) [PMID 29395067, 36232890]; TFDP1 (IntAct) [PMID 22773187]; TLE2 (BioGRID) [PMID 37689310]; TMEM17 (IntAct/BioGRID) [PMID 26638075]; TOMM20 (IntAct/BioGRID) [PMID 29568061]; TOP3B (BioGRID) [PMID 34709727, 35748872]; TRIM69 (BioGRID) [PMID 25416956]; TRPC4AP (BioGRID) [PMID 37689310]; USP13 (IntAct/BioGRID/HPRD) [PMID 16169070]; VANGL1 (HPRD) [PMID 15456783].
DVL1 interacts with VANGL2 (HPRD) [PMID 12490194]; WWOX (BioGRID) [PMID 24550385, 30619736]; WWP1 (BioGRID) [PMID 34139860]; WWP2 (BioGRID) [PMID 25071155]; WWTR1 (IntAct/BioGRID) [PMID 20412773]; XPO1 (BioGRID) [PMID 26673895]; ZNF74 (BioGRID) [PMID 33961781]; ZNRF3 (BioGRID) [PMID 33786993].
DVL1 is in a complex with AXIN1 (CORUM) [PMID 15972957]; GSK3B (CORUM) [PMID 15972957]; PI4K2A (CORUM) [PMID 19561074]; PIP5K1B (CORUM) [PMID 19561074]; TSC2 (CORUM) [PMID 15972957].